Organism: Sus scrofa
Source: Gene Ontology annotations
Aspect: biological process
Evidence codes: IEA electronic annotation

Genes annotated directly: involved in, IEA (8):
- IQCE (IQ motif containing E)
- NPR2 (natriuretic peptide receptor 2)
- GLI3 (GLI family zinc finger 3)
- VPS54 (VPS54 subunit of GARP complex)
- TBX4 (T-box transcription factor 4)
- SALL3 (spalt like transcription factor 3)
- PRICKLE1 (prickle planar cell polarity protein 1)
- NFIA (nuclear factor I A)

Further genes annotated to more specific terms (22):
- TBX5 (T-box transcription factor 5)
- ECE1 (endothelin converting enzyme 1)
- SALL1 (spalt like transcription factor 1)
- ZNF219 (zinc finger protein 219)
- MAP3K20 (mitogen-activated protein kinase kinase kinase 20)
- SMAD4 (SMAD family member 4)
- MSX1 (msh homeobox 1)
- CACNA1C (calcium voltage-gated channel subunit alpha1 C)
- SOX9 (SRY-box transcription factor 9)
- SEMA3C (semaphorin 3C)
- INTU (inturned planar cell polarity protein)
- TMEM107 (transmembrane protein 107)
- NIPBL (NIPBL cohesin loading factor)
- TFAP2B (transcription factor AP-2 beta)
- OSR1 (odd-skipped related transcription factor 1)
- WNT7A (Wnt family member 7A)
- CTNNB1 (catenin beta 1)
- WNT3 (Wnt family member 3)
- PLXNA2 (plexin A2)
- TWIST1 (twist family bHLH transcription factor 1)
- SHH (sonic hedgehog signaling molecule)
- SP9 (Sp9 transcription factor)

GO term: limb morphogenesis
The process in which the anatomical structures of a limb are generated and organized. A limb is a paired appendage of a tetrapod used for locomotion or grasping.
Identifier: GO:0035108
Parent terms: is a appendage morphogenesis; part of limb development
Child terms with annotated genes: embryonic limb morphogenesis (18); post-embryonic limb morphogenesis (1); forelimb morphogenesis (7); hindlimb morphogenesis (5); limb joint morphogenesis (2); limb bud formation (5)
